PARKINSON DISEASE 2, AUTOSOMAL RECESSIVE JUVENILE
Homo sapiens, DisGeNET, curated associations

UMLS: C1868675
Class: Disease or Syndrome

Associated genes (28):
- PRKN (parkin RBR E3 ubiquitin protein ligase): score 1.00; CTD, GENOMICS_ENGLAND, UNIPROT; 37 papers
- PINK1 (PTEN induced kinase 1): score 0.40; CTD; 6 papers
- SNCA (synuclein alpha): score 0.32; CTD; 9 papers
- ATP13A2 (ATPase cation transporting 13A2): score 0.32; CTD; 1 papers
- LRRK2 (leucine rich repeat kinase 2): score 0.31; CTD; 3 papers
- PARP1 (poly(ADP-ribose) polymerase 1): score 0.30; CTD; 1 papers
- ALDH1A1 (aldehyde dehydrogenase 1 family member A1): score 0.30; CTD; 1 papers
- ATP1A3 (ATPase Na+/K+ transporting subunit alpha 3): score 0.30; CTD; 1 papers
- DCTN1 (dynactin subunit 1): score 0.30; CTD; 1 papers
- DDC (dopa decarboxylase): score 0.30; CTD; 1 papers
- DRD2 (dopamine receptor D2): score 0.30; CTD; 3 papers
- GBA1 (glucosylceramidase beta 1): score 0.30; CTD; 1 papers
- GDNF (glial cell derived neurotrophic factor): score 0.30; CTD; 2 papers
- GSR (glutathione-disulfide reductase): score 0.30; CTD; 1 papers
- MAPT (microtubule associated protein tau): score 0.30; CTD; 2 papers
- NGF (nerve growth factor): score 0.30; CTD; 1 papers
- PDYN (prodynorphin): score 0.30; CTD; 1 papers
- PNOC (prepronociceptin): score 0.30; CTD; 1 papers
- POLG (DNA polymerase gamma, catalytic subunit): score 0.30; CTD; 1 papers
- PRKCD (protein kinase C delta): score 0.30; CTD; 1 papers
- PRL (prolactin): score 0.30; CTD; 1 papers
- SLC18A2 (solute carrier family 18 member A2): score 0.30; CTD; 1 papers
- TH (tyrosine hydroxylase): score 0.30; CTD; 2 papers
- PRKRA (protein activator of interferon induced protein kinase EIF2AK2): score 0.30; CTD; 1 papers
- ALDH1A2 (aldehyde dehydrogenase 1 family member A2): score 0.30; CTD; 1 papers
- PARK7 (Parkinsonism associated deglycase): score 0.30; CTD; 2 papers
- HTRA2 (HtrA serine peptidase 2): score 0.30; CTD; 1 papers
- SLC30A10 (solute carrier family 30 member 10): score 0.30; CTD; 1 papers
